# neuronal cell body

Organism: Xenopus laevis
Source: Gene Ontology annotations
Aspect: cellular component
Evidence codes: IDA direct assay; IEA electronic annotation; ISS sequence or structural similarity

The portion of a neuron that includes the nucleus, but excludes cell projections such as axons and dendrites.

Genes annotated directly (1):
- fxr1.L (FMR1 autosomal homolog 1 L homeolog): located in, IDA PMID:35887344

Genes annotated directly: located in, IEA (5):
sez6l2.S, atp13a2.L, amigo1.S, sez6l.S, sez6l2.L

Genes annotated directly: located in, ISS (6):
cdk5.L, elovl5.S, ncdn.S, pi4k2a.L, stmn2.L, stmn2.S

Further genes annotated to more specific terms (48):
adam11.L, atoh1.L, atoh1.S, atoh7.L, atoh7.S, azin2.S, cacna1c.S, cdk5r1.L, cdk5r1.S, cplx1.L, cplx1.S, cplx2.L, cplx2.S, crmp1.L, crmp1.S, dbnl.L, dbnl.S, dhx36.L, dhx36.S, elavl4.L, fchsd1.S, fmr1.L, fmr1.S, hdac6.L, kcnb1.S,
kcnb2.S, kcnk1.L, kcnk1.S, kcnk6.L, kcnk6.S, kcnk7.L, klhl24.L, myo1d.L, myo1d.S, neurl1.L, neurl1.S, oprm1.L, oprm1.S, prph.L, ptprd.L, ptprd.S, ptprs.S, rgs8.S, scn1b.L, scn1b.S, smn1.L, smn1.S, ubxn2a.L

Identifier: GO:0043025
Synonyms: neuron cell body; neuronal cell soma
Parent terms: is a cell body; part of somatodendritic compartment
Child terms with annotated genes: perikaryon (51)
